Damaliscus pygargus phillipsi: curated Gene Ontology annotations
Source: UniProt-GOA
Evidence codes: ISS sequence or structural similarity

cytochrome-c oxidase activity (molecular function, GO:0004129)
- MT-CO2 (Cytochrome c oxidase subunit 2): enables, ISS; contributes to, ISS

mitochondrial inner membrane (cellular component, GO:0005743)
- MT-CO2: located in, ISS

respiratory chain complex IV (cellular component, GO:0045277)
- MT-CO2: part of, ISS
